Gene set: BCL2L10
Species: Homo sapiens
Database: Harmonizome dataset Pathway Commons Protein-Protein Interactions
Description: BCL2-like 10 (apoptosis facilitator). The protein encoded by this gene belongs to the BCL-2 protein family. BCL-2 family members form hetero- or homodimers and act as anti- or pro-apoptotic regulators that are involved in a wide variety of cellular activities. The protein encoded by this gene contains conserved BH4, BH1 and BH2 domains. This protein can interact with other members of BCL-2 protein family including BCL2, BCL2L1/BCL-X(L), and BAX. Overexpression of this gene has been shown to suppress cell apoptosis possibly through the prevention of cytochrome C release from the mitochondria, and thus activating caspase-3 activation. The mouse counterpart of this protein is found to interact with Apaf1 and forms a protein complex with Caspase 9, which suggests the involvement of this protein in APAF1 and CASPASE 9 related apoptotic pathway. [provided by RefSeq, Jul 2008] (NCBI Entrez Gene Database, 10017)
Link: http://www.ncbi.nlm.nih.gov/gene/10017
Set type: interacting protein
Association: protein-protein associations from low-throughput or high-throughput protein-protein interaction data
Measurement: association by data aggregation

Genes (10):
UBC, BAD, NR4A1, BAX, BAK1, BCL2L1, APAF1, CASP9, BCL2, UBQLN1
